# Abnormal Pituitary Gland Physiology MP:0005646

Organism: Mus musculus
Source: Enrichr library MGI Mammalian Phenotype Level 4 2024
Set type: genes associated with a phenotype
Resource: http://www.informatics.jax.org/

Genes (12):
- Chd7 (chromodomain helicase DNA binding protein 7)
- Ddo (D-aspartate oxidase)
- Drd2 (dopamine receptor D2)
- Esr1 (estrogen receptor 1 (alpha))
- Gnrh1 (gonadotropin releasing hormone 1)
- Gnrhr (gonadotropin releasing hormone receptor)
- Nog (noggin)
- Pcsk1 (proprotein convertase subtilisin/kexin type 1)
- Scg3 (secretogranin III)
- Slc6a3 (solute carrier family 6 (neurotransmitter transporter, dopamine), member 3)
- Thrb (thyroid hormone receptor beta)
- Wwox (WW domain-containing oxidoreductase)
